Organism: Homo sapiens
Source: Human Protein Atlas

Genes (209):
FAM227A, OR11A1, CLHC1, IFT122, FAM181A, FRMPD2, DNAH10, TRDMT1, DZANK1, STK36, RABL2A, OR14J1, FZD3, SPEF2, DNAAF19, DUSP14, LRRIQ1, RFX3, SPAG17, TMEM231, MAP3K19, ARHGAP39, DRC3, SAPCD1, LMNTD1,
CFAP43, CEP43, WDR35, PPP1R42, CFAP157, CABCOCO1, LRRC74B, ADGB, FAM86B1, OR10C1, TCTN2, CFAP44, RNF43, C6orf118, FBXO15, RPGRIP1L, ZSCAN5A, DYNC2H1, DCDC1, GABRG1, CFAP54, CFAP70, OR12D1, CYB5D1, TMEM67,
FNDC1, NELFA, HAGHL, DNAH6, AK8, DNAAF5, WDR19, C1QTNF8, AK9, NME7, OR12D2, FNDC7, CFAP418, DAW1, SLC6A16, NEK11, DNAI1, CROCC2, OR5V1, HHAT, CEP126, HYDIN, C1orf87, WDR93, ARMC2,
TOGARAM2, VWA5B1, CFAP52, CEP83, LRRC9, LRGUK, TAF1B, DNAH1, CCDC81, CFAP61, EFCAB12, OR2AE1, SPAG16, DOC2A, TEX9, ZNF273, PODNL1, IFT88, PROB1, CCDC40, DNAI7, CFAP46, FANK1, KIAA2012, ANKMY1,
EFHC2, DNAAF10, KATNAL2, WDR49, ZDHHC11, LEKR1, CFAP251, LRP2BP, ZNF311, DZIP3, DNAH11, SNAPC4, CENPS, CFAP73, TTC21A, AGBL2, LMLN, NRG4, TTC29, RASSF9, KIF6, TTLL9, C7orf78, ZNF497, CFAP99,
IQCH, SDR42E2, SLC9C2, SPICE1, IQANK1, INTU, DNAI4, CFAP299, POTEE, UBE3D, VWA3A, MAPK15, ADGRD2, CEP290, ZNF214, PRR29, ANKDD1B, DNAAF11, DRC7, SPAG8, DNAAF4, CCDC30, CFAP97D2, CCDC33, EFHB,
CFAP96, CSPP1, TSGA10, FBXO36, AGBL4, DYNLT5, C2orf81, TTC12, CFAP92, SPATA17, C8orf34, CRB1, TMEM232, SLC47A2, ANKRD26, OR2J2, NXF2B, ANKFN1, CFAP206, MINDY4, LCA5, EFCAB6, ENSG00000285585, CFAP58, CCDC13,
SPATS1, NEK5, ARMC3, DLEC1, CFAP221, AK1, DLL1, PNMA8C, FLACC1, ZBBX, IFT56, ZNF23, SERPINI2, VSIG8, ODAD1, ODAD2, ZNF19, EXOC5, ARMH1, DRC8, DNAI3, DYNC2I1, SRY, CCDC60, MIPEP,
NSMF, DNAH9, TTC34, ULK4, DNAH7, CFAP47, CDKL2, AADACL2, DYNC2LI1

Gene class: Single cell expression cluster 34: Ciliated cells - Cilia assembly & function
